Organism: Mus musculus
Source: miEAA, miRPathDB GO Biological process mature

microRNAs (2):
mmu-miR-369-5p, mmu-miR-1943-5p

microRNA set: activation of innate immune response
